Organism: Caenorhabditis elegans
Source: Gene Ontology annotations
Aspect: biological process
Evidence codes: IMP mutant phenotype; NAS non-traceable author statement

Genes annotated directly (14):
- dpff-1 (Zinc finger protein dpff-1): involved in, NAS PMID:24421384
- ham-3 (SWI/SNF chromatin-remodeling accessory subunit 1): involved in, NAS PMID:23457234; NAS PMID:24421384
- let-526 (ARID domain-containing protein): involved in, NAS PMID:23457234
- nmad-1 (DNA N6-methyl adenine demethylase): involved in, IMP PMID:31283754
- pbrm-1 (Bromo domain-containing protein;HMG box domain-containing protein): involved in, NAS PMID:24421384
- phf-10 (PHD finger protein 10;PHD-type domain-containing protein): involved in, NAS PMID:23457234; NAS PMID:24421384
- snfc-5 (SWI/SNF Subunit INI1 DNA binding domain-containing protein): involved in, NAS PMID:23457234; NAS PMID:24421384
- swsn-1 (SANT domain-containing protein;SWI/SNF complex subunit SMARCC2;SWIRM-assoc_1 domain-containing protein): involved in, NAS PMID:23457234; NAS PMID:24421384
- swsn-2.2 (SWI/SNF chromatin-remodeling accessory subunit 2): involved in, NAS PMID:23457234; NAS PMID:24421384
- swsn-3 (HMG box domain-containing protein): involved in, NAS PMID:23457234; NAS PMID:24421384
- swsn-4 (SWI/SNF chromatin remodeling complex core catalytic subunit swsn-4): involved in, NAS PMID:23457234; NAS PMID:24421384
- swsn-6 (Actin-related protein 4): involved in, NAS PMID:23457234; NAS PMID:24421384
- swsn-7 (ARID domain-containing protein;SWI/SNF chromatin remodeling complex subunit swsn-7): involved in, NAS PMID:24421384
- swsn-9 (Bromo domain-containing protein): involved in, NAS PMID:23457234; NAS PMID:24421384

Complexes and other annotated entities (2):
- BAF chromatin remodeling complex: involved in, NAS PMID:23457234
- PBAF chromatin remodeling complex: involved in, NAS PMID:24421384

Further genes annotated to more specific terms (3):
brc-1 brd-1 wapl-1

GO term: positive regulation of double-strand break repair
Any process that activates or increases the frequency, rate or extent of double-strand break repair.
Identifier: GO:2000781
Parent terms: is a positive regulation of DNA repair; is a regulation of double-strand break repair
Regulates: positively regulates double-strand break repair
Child terms with annotated genes: positive regulation of double-strand break repair via homologous recombination (3)
